Phenotype: Undetectable electroretinogram
Species: Homo sapiens
Database: Human Phenotype Ontology gene annotations
Description: Lack of any response to stimulation upon electroretinography.
Identifier: HP:0000550
Synonyms: Abolished electroretinogram; Absent electroretinogram; Extinction of electroretinogram; Extinguished electroretinogram; No light-evoked response on electroretinogram; Undetectable ERG
Parent terms: is a Abnormal electroretinogram

Genes with this phenotype in their diseases (39):
- KCNJ13 (potassium inwardly rectifying channel subfamily J member 13): Severe early-childhood-onset retinal dystrophy (ORPHA:364055, frequent)
- PROM1 (prominin 1): retinitis pigmentosa 41 (OMIM:612095)
- PPT1 (palmitoyl-protein thioesterase 1): neuronal ceroid lipofuscinosis 1 (OMIM:256730)
- CRB1 (crumbs cell polarity complex component 1): Leber congenital amaurosis 8 (OMIM:613835, 7/12); retinitis pigmentosa 12 (OMIM:600105, 3/3)
- PCYT1A (phosphate cytidylyltransferase 1A, choline): spondylometaphyseal dysplasia-cone-rod dystrophy syndrome (OMIM:608940, 1/1)
- SPATA7 (spermatogenesis associated 7): Severe early-childhood-onset retinal dystrophy (ORPHA:364055, frequent)
- CLCC1 (chloride channel CLIC like 1): retinitis pigmentosa 32 (OMIM:609913)
- NMNAT1 (nicotinamide nucleotide adenylyltransferase 1): Leber congenital amaurosis 9 (OMIM:608553, 2/11); spondyloepiphyseal dysplasia, sensorineural hearing loss, impaired intellectual development, and leber congenital amaurosis (OMIM:619260, 4/4)
- PRPH2 (peripherin 2): Severe early-childhood-onset retinal dystrophy (ORPHA:364055, frequent)
- FDXR (ferredoxin reductase): multiple mitochondrial dysfunctions syndrome 9B (OMIM:620887, 3/3)
- OTX2 (orthodenticle homeobox 2): Severe early-childhood-onset retinal dystrophy (ORPHA:364055, frequent)
- PDE6D (phosphodiesterase 6D): Joubert syndrome 22 (OMIM:615665, 1/2)
- ALMS1 (ALMS1 centrosome and basal body associated protein): Severe early-childhood-onset retinal dystrophy (ORPHA:364055, frequent)
- HSD17B4 (hydroxysteroid 17-beta dehydrogenase 4): d-bifunctional protein deficiency (OMIM:261515, 17/22)
- LRAT (lecithin retinol acyltransferase): Severe early-childhood-onset retinal dystrophy (ORPHA:364055, frequent); Leber congenital amaurosis 14 (OMIM:613341)
- CC2D2A (coiled-coil and C2 domain containing 2A): retinitis pigmentosa 93 (OMIM:619845, 3/3)
- USH1C (USH1 protein network component harmonin): Usher syndrome type 1B (OMIM:276900)
- CRX (cone-rod homeobox): Leber congenital amaurosis 7 (OMIM:613829, 2/2)
- RPE65 (retinoid isomerohydrolase RPE65): Severe early-childhood-onset retinal dystrophy (ORPHA:364055, frequent)
- FLVCR1 (FLVCR choline and heme transporter 1): posterior column ataxia-retinitis pigmentosa syndrome (OMIM:609033)
- PRCD (photoreceptor disc component): retinitis pigmentosa 36 (OMIM:610599)
- ABCA4 (ATP binding cassette subfamily A member 4): severe early-childhood-onset retinal dystrophy (OMIM:248200, 3/5)
- NR2E3 (nuclear receptor subfamily 2 group E member 3): enhanced S-cone syndrome (OMIM:268100)
- MYO7A (myosin VIIA): Usher syndrome type 1B (OMIM:276900)
- POMGNT1 (protein O-linked mannose N-acetylglucosaminyltransferase 1 (beta 1,2-)): muscular dystrophy-dystroglycanopathy (congenital with brain and eye anomalies), type A3 (OMIM:253280)
- CLN8 (CLN8 transmembrane ER and ERGIC protein): Northern epilepsy (ORPHA:1947, frequent)
- RPGRIP1 (RPGR interacting protein 1): Leber congenital amaurosis 6 (OMIM:613826)
- UBAP1L (ubiquitin associated protein 1 like): Zeitz-Han retinal dystrophy (OMIM:621558, 3/3)
- DHDDS (dehydrodolichyl diphosphate synthase subunit): (OMIM:621567, 1/1)
- TULP1 (TUB like protein 1): retinitis pigmentosa 14 (OMIM:600132, 5/5)
- KIZ (kizuna centrosomal protein): retinitis pigmentosa 69 (OMIM:615780, 1/3)
- TPP1 (tripeptidyl peptidase 1): neuronal ceroid lipofuscinosis 2 (OMIM:204500)
- IFT140 (intraflagellar transport 140): short-rib thoracic dysplasia 9 with or without polydactyly (OMIM:266920, 6/9)
- CLN3 (CLN3 lysosomal/endosomal transmembrane protein, battenin): neuronal ceroid lipofuscinosis 3 (OMIM:204200); retinitis pigmentosa 101 (OMIM:621548, 8/8)
- EYS (EGF-like photoreceptor maintenance factor): retinitis pigmentosa 25 (OMIM:602772)
- LCA5 (lebercilin LCA5): Leber congenital amaurosis 5 (OMIM:604537); Severe early-childhood-onset retinal dystrophy (ORPHA:364055, frequent)
- NRL (neural retina leucine zipper): retinitis pigmentosa 27 (OMIM:613750, 2/5)
- FSD1L (fibronectin type III and SPRY domain containing 1 like): Retinitis pigmentosa 109 (OMIM:621656, 1/1)
- CABP4 (calcium binding protein 4): Severe early-childhood-onset retinal dystrophy (ORPHA:364055, frequent)
